microRNA set: regulation of establishment of endothelial barrier
Species: Homo sapiens
Database: miEAA, miRPathDB GO Biological process mature

microRNAs (6):
hsa-miR-200c-3p, hsa-miR-148a-3p, hsa-miR-128-3p, hsa-miR-144-5p, hsa-miR-200b-3p, hsa-miR-135a-5p
